Cell type: Megakaryocyte, bone marrow
Species: Homo sapiens
Database: Human Reference Atlas ASCT+B tables
Located in: Bone marrow
Organ: bone marrow

Gene markers (7):
- CAVIN2 (caveolae associated protein 2)
- CLEC1B (C-type lectin domain family 1 member B)
- GP9 (glycoprotein IX platelet)
- ITGA2B (integrin subunit alpha 2b)
- LAT (linker for activation of T cells)
- PF4 (platelet factor 4)
- PPBP (pro-platelet basic protein)

Protein markers (5):
- CD42b+
- CXCL4+
- CD61+
- CD41+
- CD32+
